# mitotic spindle midzone assembly

Organism: Xenopus tropicalis
Source: Gene Ontology annotations
Aspect: biological process
Evidence codes: IBA biological aspect of ancestor; ISS sequence or structural similarity

The cell cycle process in which the aggregation, arrangement and bonding together of a set of components forms the spindle midzone.

Genes annotated directly (1):
- aurkb (aurora kinase B): acts upstream of or within, ISS

Genes annotated directly: involved in, IBA (6):
kif23, map10, prc1, prc1.2, racgap1, racgap1.2

Identifier: GO:0051256
Synonyms: mitotic spindle midzone biogenesis; mitotic spindle midzone biosynthesis; mitotic spindle midzone formation; spindle midzone assembly involved in mitosis; spindle midzone biogenesis involved in mitosis; spindle midzone formation involved in mitosis
Parent terms: is a spindle midzone assembly; is a mitotic cell cycle process; part of mitotic spindle elongation; part of mitotic spindle assembly
